cytokinesis: abnormal
Candida albicans SC5314, Candida Genome Database phenotype annotations

The division of the cytoplasm and the plasma membrane of a cell and its separation into two daughter cells.

Genes whose perturbation gives this phenotype (8):
- SSO2 (syntaxin): repressible, heterozygous diploid, classical genetics, repressing conditions (doxycycline) PMID:24911595
- RTS1 (protein phosphatase 2A regulatory subunit): null, homozygous diploid, classical genetics, large or elongated cells that fail to divide normally PMID:31185286
- DBF2 (serine/threonine-protein kinase): repressible, heterozygous diploid, classical genetics, unable to form septa during cytokinesis PMID:19460099
- TPD3 (protein phosphatase 2A structural subunit): null, homozygous diploid, classical genetics PMID:26991697
- SEC9 (Sec9p): repressible, heterozygous diploid, classical genetics, repressing conditions (doxycycline) PMID:24911595
- NRI1: null, homozygous diploid, classical genetics, numerous multi-budded cells that do not separate by zymolyase treatment PMID:41910180
- CDC55 (protein phosphatase 2A regulatory subunit): null, homozygous diploid, classical genetics, large or elongated cells that fail to divide normally PMID:31185286
- SOH1 (Soh1p): null, homozygous diploid, classical genetics PMID:22496666
